Organism: Homo sapiens
Source: singleCellBase
Tissue: Thymus

Markers, PMID 32079746 (20):
RP11-144L1.4, HNRNPR, CD1E, CHRNA3, AQP3, TCF7, CD1B, ACOT7, SMC2, ANAPC15, TTK, CD1A, PITPNM2, UHRF1, SH3TC1, CD8B, SMPD3, SH2D1A, ELOVL4, CD8A

Cell type: Dp(p), Thymus
Papers: A cell atlas of Human thymic development defines T cell repertoire formation
